Urticaria
Homo sapiens, Enrichr library DisGeNET

Set type: genes associated with a disease
Resource: https://www.disgenet.org

Genes (113):
- MARCHF1
- ABI3BP (ABI family member 3 binding protein)
- ACE (angiotensin I converting enzyme)
- ADD2 (adducin 2)
- ADGRE2 (adhesion G protein-coupled receptor E2)
- ADORA3 (adenosine A3 receptor)
- ADRB2 (adrenoceptor beta 2)
- ALB (albumin)
- ALOX5 (arachidonate 5-lipoxygenase)
- ALOX5AP (arachidonate 5-lipoxygenase activating protein)
- ANTXR2 (ANTXR cell adhesion molecule 2)
- C5AR1 (complement C5a receptor 1)
- CALCA (calcitonin related polypeptide alpha)
- CASP10 (caspase 10)
- CASP6 (caspase 6)
- CAT (catalase)
- CCL8 (C-C motif chemokine ligand 8)
- CD28 (CD28 molecule)
- CD63 (CD63 molecule)
- CD68 (CD68 molecule)
- CD9 (CD9 molecule)
- CHP1 (calcineurin like EF-hand protein 1)
- CRHR1 (corticotropin releasing hormone receptor 1)
- CRP (C-reactive protein)
- CTSD (cathepsin D)
- CYSLTR1 (cysteinyl leukotriene receptor 1)
- E2F1 (E2F transcription factor 1)
- ELOVL4 (ELOVL fatty acid elongase 4)
- ERCC2 (ERCC excision repair 2, TFIIH core complex helicase subunit)
- ERCC3 (ERCC excision repair 3, TFIIH core complex helicase subunit)
- ERCC4 (ERCC excision repair 4, endonuclease catalytic subunit)
- ERCC5 (ERCC excision repair 5, endonuclease)
- ESR1 (estrogen receptor 1)
- F3 (coagulation factor III, tissue factor)
- FAS (Fas cell surface death receptor)
- FASLG (Fas ligand)
- FCER1A (Fc epsilon receptor Ia)
- FCGR3A (Fc gamma receptor IIIa)
- FCGR3B (Fc gamma receptor IIIb)
- FERMT1 (FERM domain containing kindlin 1)
- FLG (filaggrin)
- FOXP3 (forkhead box P3)
- GNE (glucosamine (UDP-N-acetyl)-2-epimerase/N-acetylmannosamine kinase)
- GPX1 (glutathione peroxidase 1)
- GSTM1 (glutathione S-transferase mu 1)
- GZMB (granzyme B)
- HDC (histidine decarboxylase)
- HLA-B (major histocompatibility complex, class I, B)
- HLA-DPB1 (major histocompatibility complex, class II, DP beta 1)
- HLA-DQB1 (major histocompatibility complex, class II, DQ beta 1)
- HLA-DRB1 (major histocompatibility complex, class II, DR beta 1)
- HNMT (histamine N-methyltransferase)
- HRH1 (histamine receptor H1)
- HRH2 (histamine receptor H2)
- ICAM1 (intercellular adhesion molecule 1)
- ICOS (inducible T cell costimulator)
- IFNG (interferon gamma)
- IGHE (immunoglobulin heavy constant epsilon)
- IL13 (interleukin 13)
- IL17A (interleukin 17A)
- IL18 (interleukin 18)
- IL1A (interleukin 1 alpha)
- IL1B (interleukin 1 beta)
- IL2RA (interleukin 2 receptor subunit alpha)
- ISG20 (interferon stimulated exonuclease gene 20)
- ITIH4 (inter-alpha-trypsin inhibitor heavy chain 4)
- KIT (KIT proto-oncogene, receptor tyrosine kinase)
- LTC4S (leukotriene C4 synthase)
- MAP2 (microtubule associated protein 2)
- MEFV (MEFV innate immunity regulator, pyrin)
- METAP2 (methionyl aminopeptidase 2)
- MIR146A (microRNA 146a)
- MPO (myeloperoxidase)
- MVK (mevalonate kinase)
- NGF (nerve growth factor)
- NLRC4 (NLR family CARD domain containing 4)
- NLRP12 (NLR family pyrin domain containing 12)
- NLRP3 (NLR family pyrin domain containing 3)
- NRSN1 (neurensin 1)
- PAK1 (p21 (RAC1) activated kinase 1)
- PCNA (proliferating cell nuclear antigen)
- PDGFRA (platelet derived growth factor receptor alpha)
- PIGT (phosphatidylinositol glycan anchor biosynthesis class T)
- PIK3CA (phosphatidylinositol-4,5-bisphosphate 3-kinase catalytic subunit alpha)
- PIK3CB (phosphatidylinositol-4,5-bisphosphate 3-kinase catalytic subunit beta)
- PIK3CD (phosphatidylinositol-4,5-bisphosphate 3-kinase catalytic subunit delta)
- PIK3CG (phosphatidylinositol-4,5-bisphosphate 3-kinase catalytic subunit gamma)
- PLA2G4A (phospholipase A2 group IVA)
- PLCG1 (phospholipase C gamma 1)
- PLCG2 (phospholipase C gamma 2)
- PTGS2 (prostaglandin-endoperoxide synthase 2)
- RBM45 (RNA binding motif protein 45)
- SDHB (succinate dehydrogenase complex iron sulfur subunit B)
- SDHC (succinate dehydrogenase complex subunit C)
- SELE (selectin E)
- SELP (selectin P)
- SERPINA1 (serpin family A member 1)
- SERPINA13P (serpin family A member 13, pseudogene)
- SERPING1 (serpin family G member 1)
- SF3B4 (splicing factor 3b subunit 4)
- SOD1 (superoxide dismutase 1)
- SOD2 (superoxide dismutase 2)
- SPINK5 (serine peptidase inhibitor Kazal type 5)
- SST (somatostatin)
- SYK (spleen associated tyrosine kinase)
- SYN2 (synapsin II)
- TGFB1 (transforming growth factor beta 1)
- TMED2 (transmembrane p24 trafficking protein 2)
- TNF (tumor necrosis factor)
- TPPP (tubulin polymerization promoting protein)
- TRPM8 (transient receptor potential cation channel subfamily M member 8)
- VCAM1 (vascular cell adhesion molecule 1)
- VEGFA (vascular endothelial growth factor A)
